Organism: Bos taurus
Source: Gene Ontology annotations
Aspect: biological process
Evidence codes: IBA biological aspect of ancestor; IEA electronic annotation; ISS sequence or structural similarity

Genes annotated directly (2):
- DDRGK1 (DDRGK domain containing 1): involved in, IEA; ISS
- ECSCR (endothelial cell surface expressed chemotaxis and apoptosis regulator): involved in, IBA

Genes annotated directly: involved in, IEA (5):
- FBXW7 (F-box and WD repeat domain containing 7)
- NEURL3 (neuralized E3 ubiquitin protein ligase 3)
- OSBPL7 (oxysterol binding protein like 7)
- PPEF1 (protein phosphatase with EF-hand domain 1)
- TMTC3 (transmembrane O-mannosyltransferase targeting cadherins 3)

Further genes annotated to more specific terms (49):
AKT1, AXIN2, BAG6, CCDC6, CDC20, CDC20B, CLU, CSNK1D, DDA1, DET1, DVL1, F1MWI1, FBXW8, GABARAP, GSK3A, GSK3B, HSPA1A, LOC100139549, LRRK2, MDM2, MTOR, NKD2, NOP53, NUB1, PAQR3,
PIAS1, PLK1, PRICKLE1, PSMD10, RACK1, RNFT1, RNFT2, SET, SH3RF2, SIK2, SIRT1, SIRT2, SIRT6, SOCS4, SOCS5, TMEM259, TMX1, TRIB2, TRIB3, UBQLN1, UBQLN2, USP13, USP5, VCP

GO term: positive regulation of proteasomal protein catabolic process
Any process that activates or increases the frequency, rate or extent of proteasomal protein catabolic process.
Identifier: GO:1901800
Synonyms: activation of proteasome-mediated protein catabolic process; activation of proteasome-mediated protein catabolism; positive regulation of proteasome-mediated protein catabolic process; positive regulation of proteasome-mediated protein catabolism; up regulation of proteasomal protein catabolic process; up regulation of proteasome-mediated protein catabolic process
Parent terms: is a positive regulation of protein catabolic process; is a regulation of proteasomal protein catabolic process
Regulates: positively regulates proteasomal protein catabolic process
Child terms with annotated genes: positive regulation of proteasomal ubiquitin-dependent protein catabolic process (41); positive regulation of ERAD pathway (9)
